GO term: ubiquinone biosynthetic process
Species: Caenorhabditis elegans
Database: Gene Ontology annotations
Description: The chemical reactions and pathways resulting in the formation of ubiquinone, a lipid-soluble electron-transporting coenzyme.
Identifier: GO:0006744
Synonyms: coenzyme Q biosynthesis; coenzyme Q biosynthetic process; ubiquinone anabolism; ubiquinone biosynthesis; ubiquinone formation; ubiquinone synthesis
Parent terms: is a ubiquinone metabolic process; is a quinone biosynthetic process
Aspect: biological process
Evidence codes: IBA biological aspect of ancestor; IDA direct assay; IEA electronic annotation; IMP mutant phenotype; ISS sequence or structural similarity

Genes annotated directly (12):
- clk-1 (NADPH-dependent 3-demethoxyubiquinone 3-hydroxylase, mitochondrial): involved in, IDA PMID:11244089; IMP PMID:12709403; IMP PMID:14517217; IMP (occurs in mitochondrion) PMID:25961505; 2 more
- coq-1 (All trans-polyprenyl-diphosphate synthase PDSS1): involved in, IMP PMID:12709403; IBA
- coq-2 (4-hydroxybenzoate polyprenyltransferase, mitochondrial): involved in, IMP PMID:12709403; IMP PMID:14695939; IBA; IEA
- coq-3 (Ubiquinone biosynthesis O-methyltransferase, mitochondrial): involved in, IMP PMID:11706003; IMP PMID:12709403; IMP PMID:22735617; IEA; 1 more
- coq-4 (Ubiquinone biosynthesis protein coq-4, mitochondrial): involved in, IMP PMID:12709403; IEA; IBA
- coq-5 (2-methoxy-6-polyprenyl-1,4-benzoquinol methylase, mitochondrial): involved in, IMP PMID:12709403; IBA; IEA
- coq-6 (Ubiquinone biosynthesis monooxygenase COQ6, mitochondrial): involved in, IMP PMID:12709403; IEA; IBA
- coq-8 (Atypical kinase coq-8, mitochondrial): involved in, IMP PMID:12709403; IBA; IEA
- nduf-9 (NADH dehydrogenase): involved in, IBA
- prmt-4 (Methyltransferase domain-containing protein): involved in, IBA
- prmt-6 (Methyltransferase domain-containing protein): involved in, IBA
- rad-8 (Reticulon-4-interacting protein 1, mitochondrial): involved in, ISS; IBA
